GO term: transcription repressor complex
Species: Schizosaccharomyces pombe
Database: Gene Ontology annotations
Description: A protein complex that possesses activity that prevents or downregulates transcription.
Identifier: GO:0017053
Synonyms: transcription factor inhibitor complex; transcriptional repressor complex
Parent terms: is a transcription regulator complex
Child terms with annotated genes: RNA polymerase II transcription repressor complex (5)
Aspect: cellular component
Evidence codes: IBA biological aspect of ancestor; IEA electronic annotation

Genes annotated directly (2):
- ssn6 (transcriptional corepressor Ssn6): part of, IBA; IEA
- hif2 (Set3 complex subunit Hif2): part of, IBA

Further genes annotated to more specific terms (4):
bur6 ncb2 tup11 tup12
